Disease: autosomal recessive limb-girdle muscular dystrophy type 2Q
Species: Rattus norvegicus
Database: Rat Genome Database disease ontology annotations
Description: An autosomal recessive limb-girdle muscular dystrophy that has material basis in homozygous mutation in the PLEC1 gene.
Identifier: DOID:0110285
Synonyms: autosomal recessive limb-girdle muscular dystrophy 17; autosomal recessive limb-girdle muscular dystrophy due to plectin deficiency; LGMD2Q; LGMDR17; limb-girdle muscular dystrophy, type 2Q
Parent terms: is a autosomal recessive limb-girdle muscular dystrophy
Evidence codes: ISO sequence orthology

Genes annotated directly (1):
- Plec (plectin): ISO from OMIM; ISO from ClinVar PMID:10652002
